# MIAPACA2

Organism: Homo sapiens
Source: Harmonizome dataset CCLE Cell Line Gene CNV Profiles
Set type: cell line
Association: gene-cell line associations by copy number variation of gene across cell lines
Measurement: copy number variation by microarray

A immortal human cell line cell that has the characteristics: Human cell line derived from pancreatic cancer. TKG0227(Deposited from Tohoku Univ.) (Cell Line Ontology, CLO_0050101)

High copy number (36):
- DHX30 (DExH-box helicase 30)
- OR4F4 (olfactory receptor family 4 subfamily F member 4)
- TM4SF20 (transmembrane 4 L six family member 20)
- WDR35 (WD repeat domain 35)
- KRABD4 (KRAB domain containing 4)
- EPHA3 (EPH receptor A3)
- LOC729987
- CHST7 (carbohydrate sulfotransferase 7)
- PRMT2 (protein arginine methyltransferase 2)
- MIR760 (microRNA 760)
- GCLM (glutamate-cysteine ligase modifier subunit)
- ZNF674-AS1 (ZNF674 antisense RNA 1)
- LINC01545 (long independently transcribed non-coding RNA 1545)
- RP2 (RP2 activator of ARL3 GTPase)
- SLC9A7 (solute carrier family 9 member A7)
- BCAR3 (BCAR3 adaptor protein, NSP family member)
- ZNF674 (zinc finger protein 674)
- DNTTIP2 (deoxynucleotidyltransferase terminal interacting protein 2)
- TIMP1 (TIMP metallopeptidase inhibitor 1)
- MIR4769 (microRNA 4769)
- ARAF (A-Raf proto-oncogene, serine/threonine kinase)
- ZNF41 (zinc finger protein 41)
- RGN (regucalcin)
- JADE3 (jade family PHD finger 3)
- ZNF157 (zinc finger protein 157)
- SNORA11C (small nucleolar RNA, H/ACA box 11C)
- SYN1 (synapsin I)
- RBM10 (RNA binding motif protein 10)
- NDUFB11 (NADH:ubiquinone oxidoreductase subunit B11)
- UBA1 (ubiquitin like modifier activating enzyme 1)
- CDK16 (cyclin dependent kinase 16)
- INE1 (inactivation escape 1)
- USP11 (ubiquitin specific peptidase 11)
- LINC00971 (long independently transcribed non-coding RNA 971)
- MIR137HG (MIR137 host gene)
- BRCA1 (BRCA1 DNA repair associated)

Low copy number (113):
IQCJ-SCHIP1, DUSP21, VBP1, MAOB, MAOA, IQCJ, MIR4466, ZNF518B, FUNDC1, BCKDHB, MFSD1, EFCAB13, LAMA2, ZNF512, ARID1B, USP4, MBD2, NDP, ZNF329, CXCL13, RAB39B, ZHX2, MTRNR2L5, CLN8, MIR596,
ITPR2, SULT1E1, KDM6A, CLIC2, ARHGEF10, CSMD3, SLC24A3, LOC401134, GAB4, EFHC2, KIR2DS4, ABCC6, SGCZ, GABRP, BKGD, FAM74A4, SCHIP1, MARCHF4, FAM90A2P, DEFA1B, DEFA1, DEFT1P2, DEFT1P, TUSC3, PLCL1,
CDCA7L, DCC, FAM86DP, UTP25, ST8SIA1, EYS, MAGED2, GNL3L, ITIH6, TMLHE, MALT1, DEFB109A, THSD7A, TSR2, FGD1, PTPRT, WNK3, FAM120C, GFRA2, SMC1A, RIBC1, MIR98, HSD17B10, HUWE1, MIRLET7F2,
GPR173, TSPYL2, COL18A1, LIPI, STARD13, KDM5C, XAGE3, SPANXN5, XAGE5, SSX7, FAM66A, SSX8P, IQSEC2, MIR4474, PHF8, SACK1A-AS1, SACK1A, MIR4663, TBC1D31, FBXO32, ZHX1, C8orf76, ZHX1-C8orf76, LRATD2, NTAQ1,
PLGRKT, DERL1, LOC642929, AQP7P3, ATAD2, FAM91A1, SRP54, QRFPR, TATDN1, NDUFB9, MIR491, RNF139, TMEM65
